DHCR24 (Homo sapiens): relations recorded in curated interaction databases

DHCR24 interacts with AAR2 (BioGRID) [PMID 28515276]; ACTA2 (IntAct/BioGRID) [PMID 26186194, 28514442, 33961781]; ADIPOR2 (BioGRID) [PMID 35993436]; AGK (BioGRID) [PMID 28712724]; AMFR (BioGRID) [PMID 32614325]; ANAPC4 (BioGRID) [PMID 29549242]; APOB (BioGRID) [PMID 33961781]; APP (IntAct/BioGRID) [PMID 25959826]; ARMC8 (BioGRID) [PMID 29911972]; ATG9A (BioGRID) [PMID 34369648]; ATP12A (IntAct/BioGRID) [PMID 26186194, 28514442, 33961781]; ATP13A3 (BioGRID) [PMID 33961781]; ATP1A3 (BioGRID) [PMID 33961781]; ATP2A1 (BioGRID) [PMID 34079125]; ATP2A3 (BioGRID) [PMID 33961781]; ATP5F1C (BioGRID) [PMID 33961781]; ATP5PF (BioGRID) [PMID 33961781]; ATP6V0D1 (IntAct/BioGRID) [PMID 28514442, 33961781]; BIRC3 (BioGRID) [PMID 30948266]; BRI3BP (BioGRID) [PMID 33961781]; BTF3 (BioGRID) [PMID 33644029]; C9orf78 (BioGRID) [PMID 35241646]; CANX (BioGRID) [PMID 35271311]; CAV2 (IntAct/BioGRID) [PMID 31980649, 33961781]; CCDC6 (BioGRID) [PMID 32062451].
DHCR24 interacts with CCNF (BioGRID) [PMID 36114006]; CCR4 (IntAct/BioGRID) [PMID 28298427]; CD274 (BioGRID) [PMID 32941674]; CD81 (IntAct) [PMID 32900848]; CISD3 (BioGRID) [PMID 27499296]; CKAP5 (IntAct/BioGRID) [PMID 26496610]; CLEC16A (BioGRID) [PMID 36538041]; CNR2 (IntAct/BioGRID) [PMID 31616248]; COPA (BioGRID) [PMID 35271311]; COPB2 (BioGRID) [PMID 35271311]; COPE (BioGRID) [PMID 35271311]; COQ9 (BioGRID) [PMID 27499296]; CSNK2A2 (BioGRID) [PMID 35271311]; CTBP1 (IntAct) [PMID 31041561]; CUL3 (BioGRID) [PMID 35563538]; DERL1 (BioGRID) [PMID 34079125]; DHCR7 (IntAct) [PMID 25637936]; DISC1 (IntAct) [PMID 31413325]; EBP (BioGRID) [PMID 35271311]; EFTUD2 (BioGRID) [PMID 28515276]; EGFR (BioGRID) [PMID 24797263]; EGLN3 (BioGRID) [PMID 26972000]; ENDOD1 (BioGRID) [PMID 33961781]; ERAP1 (IntAct/BioGRID) [PMID 26186194, 28514442, 33961781]; ESR1 (IntAct/BioGRID) [PMID 31527615].
DHCR24 interacts with FBXO32 (BioGRID) [PMID 33462405]; FCSK (BioGRID) [PMID 33961781]; FDPS (BioGRID) [PMID 35271311]; FFAR1 (BioGRID) [PMID 33961781]; FPR2 (BioGRID) [PMID 33961781]; FUNDC1 (BioGRID) [PMID 33961781]; FUNDC2 (IntAct/BioGRID) [PMID 26186194, 28514442]; FYN (BioGRID) [PMID 33961781]; GBA1 (IntAct/BioGRID) [PMID 26496610]; GP5 (BioGRID) [PMID 33961781]; GPR182 (BioGRID) [PMID 33961781]; GPR45 (BioGRID) [PMID 33961781]; H4C1 (BioGRID) [PMID 30804502]; H4C11 (BioGRID) [PMID 30804502]; H4C12 (BioGRID) [PMID 30804502]; H4C13 (BioGRID) [PMID 30804502]; H4C14 (BioGRID) [PMID 30804502]; H4C15 (BioGRID) [PMID 30804502]; H4C16 (BioGRID) [PMID 30804502]; H4C2 (BioGRID) [PMID 30804502]; H4C3 (BioGRID) [PMID 30804502]; H4C4 (BioGRID) [PMID 30804502]; H4C5 (BioGRID) [PMID 30804502]; H4C6 (BioGRID) [PMID 30804502]; H4C8 (BioGRID) [PMID 30804502].
DHCR24 interacts with H4C9 (BioGRID) [PMID 30804502]; HRAS (IntAct/BioGRID) [PMID 26186194, 28514442]; HSD17B11 (BioGRID) [PMID 34079125]; HSD3B7 (BioGRID) [PMID 34079125]; IFITM3 (BioGRID) [PMID 33961781]; IKBKB (IntAct/BioGRID) [PMID 25852190]; ISG15 (IntAct) [PMID 26259872]; ITFG1 (BioGRID) [PMID 25437307]; KCNK1 (BioGRID) [PMID 33961781]; KIF14 (BioGRID) [PMID 31586073]; LMBR1L (BioGRID) [PMID 31073040]; LMNA (BioGRID) [PMID 32344865]; LPAR1 (BioGRID) [PMID 33961781]; LPAR2 (BioGRID) [PMID 33961781]; LRRK2 (IntAct) [PMID 31046837]; LUZP1 (IntAct/BioGRID) [PMID 26186194, 28514442, 33961781]; MDM2 (BIND) [PMID 15577914]; MFSD4A (BioGRID) [PMID 33961781]; NANOG (BioGRID) [PMID 26687479]; NDUFA4 (BioGRID) [PMID 27499296]; NDUFAF4 (BioGRID) [PMID 33961781]; NPC1 (BioGRID) [PMID 33144569]; NUBPL (BioGRID) [PMID 33961781]; NUP155 (BioGRID) [PMID 34079125]; P2RY1 (BioGRID) [PMID 33961781].
DHCR24 interacts with P2RY2 (BioGRID) [PMID 33961781]; PANX1 (BioGRID) [PMID 34079125]; PCM1 (BioGRID) [PMID 32062451]; PGR (IntAct) [PMID 33846359]; PGRMC1 (IntAct/BioGRID) [PMID 30021884, 35271311]; PHB1 (BioGRID) [PMID 27025967]; PIGH (BioGRID) [PMID 33961781]; PLEKHA4 (BioGRID) [PMID 31091453]; POMK (IntAct/BioGRID) [PMID 32707033]; POU5F1 (BioGRID) [PMID 26687479]; PRKN (BioGRID) [PMID 35256949]; PSEN1 (IntAct/BioGRID) [PMID 25959826]; PSMD14 (BioGRID) [PMID 30745168]; PTPN1 (BioGRID) [PMID 27432908]; PTPN5 (BioGRID) [PMID 27432908]; RABL3 (BioGRID) [PMID 33961781]; RB1CC1 (BioGRID) [PMID 34226595]; REEP5 (BioGRID) [PMID 26186194, 33961781]; RET (BioGRID) [PMID 32062451]; RHOA (BioGRID) [PMID 31871319]; RNF4 (BioGRID) [PMID 29180619]; RTN1 (BioGRID) [PMID 33961781]; RTN3 (BioGRID) [PMID 33961781]; RTN4 (BioGRID) [PMID 33961781]; SEC61B (BioGRID) [PMID 34079125].
DHCR24 interacts with SIGMAR1 (BioGRID) [PMID 33961781]; SLC12A2 (BioGRID) [PMID 33961781]; SLC15A3 (IntAct/BioGRID) [PMID 30833792]; SLC16A11 (IntAct) [PMID 28666119]; SLC1A1 (BioGRID) [PMID 33961781]; SLC2A1 (BioGRID) [PMID 33961781]; SLC30A7 (BioGRID) [PMID 33961781]; SLC38A1 (IntAct) [PMID 25561175]; SLC4A2 (BioGRID) [PMID 33961781]; SNCA (IntAct/BioGRID) [PMID 26496610]; SPPL2B (BioGRID) [PMID 33961781]; STAT1 (BioGRID) [PMID 33961781]; STAU1 (BioGRID) [PMID 30948266]; STIM1 (BioGRID) [PMID 34079125]; SYNGR1 (BioGRID) [PMID 33961781]; SYP (BioGRID) [PMID 33961781]; TEX101 (IntAct/BioGRID) [PMID 30097533]; TMEM41B (BioGRID) [PMID 30352685]; TMEM63A (BioGRID) [PMID 33961781]; TMPO (BioGRID) [PMID 28902428]; TMPRSS4 (BioGRID) [PMID 34709727]; TP53 (BIND/BioGRID/HPRD) [PMID 15577914, 32807901]; TRIM67 (BioGRID) [PMID 36215168]; TSPAN15 (BioGRID) [PMID 33961781]; TTYH1 (BioGRID) [PMID 33961781].
DHCR24 interacts with UBL4A (BioGRID) [PMID 23246001]; UBQLN2 (BioGRID) [PMID 33277362]; UNC93B1 (IntAct/BioGRID) [PMID 30833792]; VIPR1 (BioGRID) [PMID 33961781]; VIPR2 (BioGRID) [PMID 33961781]; WDR5 (BioGRID) [PMID 33022573]; WFS1 (BioGRID) [PMID 33961781]; WWP2 (BioGRID) [PMID 31048545]; ZRANB1 (BioGRID) [PMID 35944360].